Organism: Escherichia coli K-12
Source: Gene Ontology annotations
Aspect: molecular function
Evidence codes: IBA biological aspect of ancestor; IDA direct assay

Genes annotated directly (2):
- fadB (multifunctional enoyl-CoA hydratase, 3-hydroxyacyl-CoA epimerase, Delta(3)-cis- Delta(2)-trans-enoyl-CoA isomerase, L-3-hydroxyacyl-CoA dehydrogenase): enables, IBA
- fadJ (multifunctional 3-hydroxyacyl-CoA dehydrogenase/3-hydroxyacyl-CoA epimerase/enoyl-CoA hydratase FadJ): enables, IBA

Complexes and other annotated entities (2):
- fadBA fatty acid oxidation complex, aerobic conditions: enables, IDA PMID:368024
- fadJI fatty acid oxidation complex, anaerobic conditions: enables, IDA PMID:12270828

GO term: long-chain (3S)-3-hydroxyacyl-CoA dehydrogenase (NAD+) activity
Catalysis of the reaction: a long-chain (3S)-3-hydroxy fatty acyl-CoA + NAD+ = a long-chain 3-oxo-fatty acyl-CoA + H+ + NADH. A long-chain fatty acid has an aliphatic tail containing 13 to 22 carbons.
Identifier: GO:0016509
Parent terms: is a (3S)-3-hydroxyacyl-CoA dehydrogenase (NAD+) activity
